Transcription factor: ZNF609 (zinc finger protein 609)
Species: Homo sapiens
Database: ChEA3 tissue library, upper GI
Content: genes co-expressed with the factor in samples of this tissue

Co-expressed genes (300):
RP11-136C24.3, GAPDHP2, TUBG1P, THSD7B, TPT1P1, RP1-97D16.1, DCDC2B, RP11-416H1.1, RAC1P1, FOXI2, ACTN3, LOXHD1, ADAM18, RPL7AP14, RP5-1107A17.2, BORCS7-ASMT, NOTCH2P1, GRM2, ZNF280C, NKX2-1, NPM1P46, SPATA2, PPIAL4G, CRYGD, RP11-415K20.1,
RP11-307P22.1, EN2, HMGB3P20, ENPP7P8, ZMYM3, CLYBL, RP11-814E24.1, UBALD2, PRMT8, LIN28A, NPM1P8, PNKDP1, NPM1P21, RAB23, PITPNM1, FAM120C, UNC93B6, RP11-90D4.4, RMND1, MROH7, GUCY2F, RP11-883G10.1, POU3F1, TCF12, UBA6,
BTBD19, EVA1C, RP11-697N18.1, SFXN3, CYP2T1P, RPL22P11, TXNRD3, PALS1, FKBP1C, STX2, STX18, RASL11A, AC073065.3, BCAT2, PUDP, SORCS2, TIGIT, POU6F2, HOOK1, PRRT1, KRABD1, DLG5, AKIP1, GOLGA6L7, PAPOLA,
NOL11, TSGA10, WFDC8, PGPEP1, RSPO1, SNX27, TONSL, SPATA33, FBXO32, ZNF438, MAML3, SCN1A, SLC15A4, UBE3D, FHOD1, GLMP, SPOPL, EMC8, MTND6P18, ABHD15, ZNF226, AL353662.1, SLC27A4, RP11-361M4.1, HSP90AB3P,
RPL23AP18, MAN2B1, HOXB13, RASL10B, SYDE1, DLAT, AZIN1, DLGAP3, PNCK, MDC1, POLR2M, FAM181B, POU2F1, CCDC144NL, AC013439.4, AP2A2, TCEAL1, AC021106.1, MARCHF5, B3GALNT2, MTA1, MICAL1, FAM169BP, COMMD3, RPS3AP44,
PTGIS, SLC27A1, RAVER2, RPL21P17, SOX13, AOC1, SRGAP2D, TARM1, TYW1, ACP6, ITPRID2, ST6GAL2, TOMM20, ITGB6, CTBP1, ZBTB38, WEE2, CA5BP1, VPS41, PHKB, MIB1, SLC16A2, RGS14, NDUFB4P11, GRHL2,
MPRIP, RP5-864K19.6, AC013267.1, EMID1, TRIM26, WIPF1, AMOTL1, LHX4, TP53BP1, TEAD3, CMC2, HDAC11, CTD-2194F4.2, MOGS, NXT2, ZHX1, UBP1, DGKZ, SEPTIN2, DCTN1, FBH1, FAM167A, WNT2B, CSMD3, TDP1,
HLA-V, FHIP2B, FAT1, TAOK2, NOSTRIN, PWWP2B, UNC93B1, WDR75, MRPL48, BAMBI, IGSF3, SMNDC1, RPS10P2, SCFD2, DVL2, ZNHIT2, INKA2, SLC1A1, GALNT17, RPL23AP66, MAPKAPK3, TSPAN15, CNN1, TMIE, HIPK3,
NFATC2IP, KRABD5, IFIT1, RP11-492D6.3, ELP1, PLPP4, APOH, BCAS3, CAPN9, ACTN1, MAP3K1, EMILIN1, RPL26P19, DGCR2, MEX3C, ADCY5, DOCK8, STK31, NLE1, CENPB, ULK4, RPAP1, ACTR3, NAT16, NUPR1,
ZBTB24, ANKRD54, VPS13D, LYST, LYPD1, PZP2P, TMEM116, DIXDC1, C7, CCDC69, PTPN11, GTF2H1, KCTD9, RPL27AP5, NT5E, FLNA, PTTG1IP, LAMC1, GTF3C1, SENP1, CCSAP, CRISPLD2, FAM131A, PTPRJ, NPIPB5,
ATOSB, POMGNT1, TMEM62, AC004386.4, TPGS2, AVPI1, DTNA, FLRT2, RAD23B, NLRP8, ALDH3A2, NUP98, USP25, MORC2, PLEKHM3, RBM47, PHLPP1, ILRUN, ZNF408, RP11-208P4.1, TLN1, LYPLA1, AANAT, PDZRN3, ADAMTSL4,
RLIM, DYNC1H1, RALGDS, AC013461.1, PHYHIPL, PLPP6, CLEC2D, ARPP19, HUWE1, ZNRF3, CHPF, FAM13B, DGKG, SMIM20, GPR15LG, SORBS1, TP53TG5, UFC1, CSDE1, CCDC74A, UPF1, PBX2, ZNF689, DGCR5, PRUNE2
